Disease: uveitis
Species: Homo sapiens
Database: Rat Genome Database disease ontology annotations
Description: An uveal disease is characterized by inflammation of any of the layers of the uvea of the eye, which includes the iris, ciliary body, and choroid.
Identifier: DOID:13141
Synonyms: uveitides
Parent terms: is a uveal disease
Child terms with annotated genes: autoimmune uveitis (2); Blau syndrome (1); panuveitis (91); Vogt-Koyanagi-Harada disease (8); intermediate uveitis (3); Acute Uveitis (7); Experimental Autoimmune Uveitis (27); Tubulointerstitial Nephritis and Uveitis (5); Chronic Uveitis (2)
Evidence codes: EXP inferred from experiment; IAGP association of genotype and phenotype; IDA direct assay; IEP expression pattern; IMP mutant phenotype; ISO sequence orthology

Genes annotated directly (64):
- IL6R (interleukin 6 receptor): IEP PMID:10420202
- HLA-B (major histocompatibility complex, class I, B): onset, IAGP PMID:23831258 | treatment, IDA PMID:9232451
- IL17A (interleukin 17A): IEP PMID:23101722; ISO PMID:19373578
- ASS1 (argininosuccinate synthase 1): ISO PMID:12470967
- ICOS (inducible T cell costimulator): ISO PMID:16601981
- CCR5 (C-C motif chemokine receptor 5): ISO PMID:19104678
- NOD2 (nucleotide binding oligomerization domain containing 2): ISO PMID:21296813
- TLR4 (toll like receptor 4): ISO PMID:19347047
- HLA-DQA1 (major histocompatibility complex, class II, DQ alpha 1): ISO PMID:16723470
- TNFRSF1A (TNF receptor superfamily member 1A): IEP PMID:15746567; ISO PMID:12824249 | treatment, IDA PMID:19440225
- RELA (RELA proto-oncogene, NF-kB subunit): ISO PMID:18087711
- HSPA1L (heat shock protein family A (Hsp70) member 1 like): IAGP PMID:17591867
- ICAM1 (intercellular adhesion molecule 1): IEP PMID:9640197 | treatment, ISO PMID:7641842
- GC (GC vitamin D binding protein): susceptibility, IAGP PMID:21844150
- TJP1 (tight junction protein 1): ISO PMID:18587491
- CX3CR1 (C-X3-C motif chemokine receptor 1): ISO PMID:19648777
- KCNJ10 (potassium inwardly rectifying channel subfamily J member 10): ISO PMID:17356517
- TGFB1 (transforming growth factor beta 1): treatment, IDA PMID:9008650
- SETD5 (SET domain containing 5): IAGP from ClinVar PMID:25741868
- CCL5 (C-C motif chemokine ligand 5): ISO PMID:19104678
- LCN2 (lipocalin 2): ISO PMID:29590655
- SOD2 (superoxide dismutase 2): EXP from CTD PMID:19578012
- HSPA9 (heat shock protein family A (Hsp70) member 9): EXP from CTD PMID:21850155
- COL5A2 (collagen type V alpha 2 chain): IAGP from ClinVar PMID:25741868
- IL10 (interleukin 10): IAGP PMID:20335604; IEP PMID:10865312
- CD163 (CD163 molecule): ISO PMID:19347047
- IL23R (interleukin 23 receptor): susceptibility, IAGP PMID:21846945
- ALB (albumin): EXP from CTD PMID:1556257
- DNM1 (dynamin 1): IAGP from ClinVar PMID:25741868
- IL13 (interleukin 13): IDA PMID:17392164 | treatment, IDA PMID:11481267
- HLA-DQB1 (major histocompatibility complex, class II, DQ beta 1): ISO PMID:16723470
- CXCL10 (C-X-C motif chemokine ligand 10): ISO PMID:16505038
- HMGCR (3-hydroxy-3-methylglutaryl-CoA reductase): ISO PMID:15699169
- RBP3 (retinol binding protein 3): EXP from CTD PMID:21850155
- IL18 (interleukin 18): treatment, ISO PMID:22562515
- CALB2 (calbindin 2): EXP from CTD PMID:19578012
- NOS2 (nitric oxide synthase 2): ISO PMID:21911582
- ARG1 (arginase 1): ISO PMID:12470967
- TNF (tumor necrosis factor): IDA PMID:1318867; IEP PMID:15209464; IMP PMID:20673052; 1 more | disease progression, IEP PMID:11586057 | treatment, ISO PMID:19440225
- IFNG (interferon gamma): IEP PMID:10865312; IEP PMID:29534057; ISO PMID:15875359 | treatment, ISO PMID:15875359
- IL2 (interleukin 2): IEP PMID:10865312
- ACE (angiotensin I converting enzyme): IEP PMID:229083
- SNCB (synuclein beta): ISO PMID:12496452
- HLA-A (major histocompatibility complex, class I, A): susceptibility, IAGP PMID:20868569
- AOC3 (amine oxidase copper containing 3): ISO PMID:18032635
- NR3C1 (nuclear receptor subfamily 3 group C member 1): ISO PMID:21724913; ISO PMID:23152847
- HLA-DRB1 (major histocompatibility complex, class II, DR beta 1): susceptibility, IAGP PMID:12198697; IAGP PMID:16495319
- SERPINF1 (serpin family F member 1): EXP from CTD PMID:19553628; IEP PMID:16973658 | treatment, IDA PMID:19553628
- CRYAA (crystallin alpha A): EXP from CTD PMID:19578012
- CX3CL1 (C-X3-C motif chemokine ligand 1): ISO PMID:19648777
- AQP1 (aquaporin 1 (Colton blood group)): ISO PMID:20383338
- IL21R (interleukin 21 receptor): ISO PMID:20057909; ISO PMID:21593413
- AQP4 (aquaporin 4): ISO PMID:20383338; ISO PMID:21724913
- SERPINA3 (serpin family A member 3): ISO PMID:11581179
- VIP (vasoactive intestinal peptide): ISO PMID:19232006
- IL6 (interleukin 6): IDA PMID:1544781; IEP PMID:10420202; IEP PMID:15209464; 1 more
- CRYBB2 (crystallin beta B2): EXP from CTD PMID:19578012
- CCL2 (C-C motif chemokine ligand 2): IEP PMID:17591667; ISO PMID:16698015
- IFNGR1 (interferon gamma receptor 1): IEP PMID:29534057
- TBX21 (T-box transcription factor 21): ISO PMID:16896914
- IL1B (interleukin 1 beta): IDA PMID:1318867; ISO PMID:8125721
- SAG (S-antigen visual arrestin): EXP from CTD PMID:8407215
- ANXA1 (annexin A1): ISO PMID:21633711; ISO PMID:23645879 | treatment, ISO PMID:23645879
- IL1A (interleukin 1 alpha): ISO PMID:8125721

Further genes annotated to more specific terms (76):
ITGA2, IL1RN, MIR21, STAT4, CCR2, ERAP1, FCGR3A, VEGFA, IRF8, ITGAL, AHR, RPE65, CCR1, CTLA4, NOS3, CXCL8, CFH, CPB2, ERAP2, VIM, VDR, PON1, PTPN22, SELL, VWF,
STAT3, DLL4, IFNA2, ADIPOQ, APOA1, NAT2, ABCB1, PSORS1C1, MEFV, MMP9, NOTCH1, SLC11A1, SOD1, SOCS1, IKBKG, MMP1, MBL2, IL18R1, EDN1, MMP2, CFB, CRP, COL2A1, IL4, CDK6,
CD40LG, TLR2, APOB, MIR155, HMOX1, PSTPIP1, FUT2, FAS, ADA2, ITGAM, PROZ, THBD, CD59, SERPINE1, CCL3, ITGB2, AKR1B1, DHCR7, CAT, CYP1A1, C3, KLRC4, NLRP3, ACE2, TLR3,
MUC1
